# Urologic Diseases

Organism: Homo sapiens
Source: Enrichr library DisGeNET
Set type: genes associated with a disease
Resource: https://www.disgenet.org

Genes (10):
- ACE (angiotensin I converting enzyme)
- AMH (anti-Mullerian hormone)
- AQP2 (aquaporin 2)
- CD44 (CD44 molecule (IN blood group))
- CDKN2A (cyclin dependent kinase inhibitor 2A)
- F2 (coagulation factor II, thrombin)
- KLK4 (kallikrein related peptidase 4)
- KNG1 (kininogen 1)
- KRT20 (keratin 20)
- REN (renin)
